Gene set: PMC6151027-12864 2018 5080 MOESM3 ESM.xlsx-E20-D3 1775 AR-DEGs-Symbol AR
Species: Homo sapiens
Database: Enrichr library Rummagene transcription factors
Study: PMC6151027
Set type: gene sets mined from supplementary tables of open-access papers
Resource: https://rummagene.com/

Genes (1802):
OGT, GGPS1, C5, PEX10, ADAMTS17, FGFRL1, EPS15, DOCK7, MRPS31, BCL2L1, TUT7, MTBP, ITGB5, CEP43, PRMT3, MDK, SACM1L, TIPARP, BTG2, RPA1, CDO1, MLH1, TCEANC2, RIMBP2, ABLIM2,
RFWD3, CUL4A, COL5A1, NDRG1, HEXD, MAP1LC3B2, MED13L, DPP4, PTTG2, MASP2, PPP4R2, PUM1, VASH2, ABCA3, ATR, EVI5, FAM114A1, CENPU, COL24A1, NT5C3A, CYP7A1, PAM, ELOVL5, BHLHE41, APLP2,
MGLL, HNRNPA2B1, RBM24, ESPL1, NDC80, CNP, WNT11, SEMA6A, SLC25A30, PPARA, DAPP1, PPM1A, TXNL1, RNLS, JAK1, TRAPPC10, OGN, NEK7, TMEM53, SEC61G, PLXNA4, CENPL, IGFBP2, ENAH, ABI3BP,
DTL, TTR, HAUS8, TOP3A, ABCB9, RB1, TMEM243, TNRC6A, PKN3, SRSF3, TPTE, GABARAPL3, CYP4V2, TLCD1, ORMDL1, TMEM231, IRS4, ANLN, GTF2H3, DOCK2, AHCYL1, INSYN2A, HTATIP2, ICE1, PTGR2,
GLUL, HGSNAT, ATP23, ERG, CASK, ALKAL2, SOX7, TCTN2, PIK3IP1, PAICS, IQGAP2, EGR1, SLCO1B7, SPOPL, CDC16, MAD2L1BP, KIF4A, LYPLAL1, RPS27L, STEAP3, NIF3L1, PFKL, FDXR, RPL22L1, THAP12,
LRRC23, HLCS, STIL, TIGAR, PHACTR4, SNRPB, RAD54B, KMO, MSH6, CP, NEGR1, EXO1, NCAPG, KNSTRN, CYB5D2, NUTF2, NCOA7, RP2, MRPS18A, NTRK2, SMCO4, RIF1, SH3BP2, SHROOM1, EIF3A,
NR1D2, MELTF, MIS18A, SLC39A5, PABIR2, CRHR2, ATOSA, FARP1, DZIP1, HYI, POF1B, CIRBP, ALDH1A2, TMPRSS6, EEF2KMT, ACTR3, AP1AR, ATP1B3, RSPO3, CLDN5, RHOQ, MAD2L1, TLCD4, YPEL5, SKA3,
ABI3, ABLIM1, EYA3, KDM4B, CDHR2, WDR5, ASF1A, LARP1, NEU2, SIRT1, LIPG, KRT7, DCTD, TPPP2, CHP1, NUP35, DENND4A, SNRPA1, WDR1, LDLR, DHCR24, LSM7, CENPP, ZC3H11A, HADHB,
RESF1, MOB4, GLB1L, DDX47, MYCT1, AGRN, DIO3, TOGARAM1, SLC9A7, FAM20A, SNX7, LMO7, EIF1AY, AGPAT2, CLDN1, E2F8, RPS6KC1, MCM3, ACER3, FMR1, NLK, MAN2A1, FAT1, CA13, LACC1,
SEMA5A, NEO1, LIPA, POSTN, SOD3, NASP, ABAT, ACHE, MMP1, TM4SF1, ABCC9, EZH2, ABCD2, CDC123, SYNE2, SLC4A7, OGA, LDLRAD4, LLPH, ZC3H11B, SMPDL3A, PNISR, TRIP13, MRE11, AURKA,
CCNG2, SLC2A14, CRIP2, ECHDC2, ADRA1B, NAAA, RCSD1, FHIT, VRK1, LYAR, PAQR7, CSRNP1, E2F7, GLDC, DESI1, CAST, E4F1, KLHL3, PPP1R3B, ANGPTL4, SLC35F2, ACACA, ADH1C, TMEM62, PTTG1,
TRANK1, SLCO1A2, AP3S1, ACSL3, TFDP2, LRRFIP1, ERMARD, CMBL, PALMD, MCCC2, CRAMP1, TRNT1, UBE2T, PPFIBP2, NOM1, CHMP4C, SUN1, DNAAF4, ACKR3, GLE1, WDR76, HSD3B1, ADA, RAB40AL, TPST2,
DYNC1LI1, MASTL, BEND4, RCHY1, SKP2, PROC, SLC12A2, DHX33, ABRACL, AHSA1, DTNA, JAM2, AK1, LEAP2, CNOT6, SYPL1, MCF2L, IFIH1, TRPM7, RMI2, C8G, HSP90B2P, SLC25A39, PSAT1, BDH2,
AK2, OXNAD1, NUP160, RCBTB1, LIMK1, AMT, FBXO39, MMADHC, ACAT2, PSEN2, HAVCR1, UBE2G2, CPT1A, SNAP91, PISD, LDLRAP1, CNTF, IL31RA, TSPAN13, PLPP3, TEK, COQ10B, VIPR1, SCCPDH, MAT1A,
LRP1, ZDHHC6, NEDD9, SDAD1, B3GALNT1, AGL, MIS12, BCL2L14, DUSP23, RHOU, VPS16, HSD17B12, RTN4, SMPD4, LOXL1, ALG6, FBLN2, TOP2A, MVB12B, IL1RAP, CCSAP, RNF144A, NUSAP1, CGAS, C8B,
SLCO1B3, BCHE, FABP5, GSTZ1, G2E3, KIF11, GTSE1, SMIM3, CPED1, COLEC11, CTNND2, CDC7, BLVRA, TNFRSF11A, ELOVL6, HIP1R, FUCA1, DIS3L, REPS2, AK4P3, BMS1, HAUS6, PA2G4, XIAP, KIF18A,
LIMS1, HAUS1, COPS5, DNAJC9, PPM1K, FGFR2, RUMY2, CORO2A, POLE3, AK4, PSME3, CTSO, SKA2, PNPLA3, THPO, DDI2, LPL, PAH, GCNT4, DUSP1, NGEF, GAB4, SHPK, ABTB1, BRCA1,
TACC3, KIF15, LAP3, CCDC92, LSM8, PIP5K1B, GHR, C1D, GSTA2, HBP1, LIG1, PGD, KCNJ8, MAN1B1, DHCR7, TRIM14, MBNL2, MTTP, SLC2A10, ABCF2-H2BK1, CDH2, AP2A2, NID2, NUP42, PRMT7,
DCAF10, KAT2B, FBXO22, DHRS3, ITIH2, SAP30, NPTX2, LSS, ACAD11, RAB40B, MOB1B, SQLE, NIPSNAP3A, GOLIM4, RIDA, PKD2, NFIL3, RUMY4, KHDRBS3, LHFPL6, LHFPL5, C1QTNF7, RIN2, PGP, PLEKHA3,
TOR2A, PRKCE, SOX9, SMIM5, FANCI, EVL, FADS2, EHBP1, SLF1, SLC20A2, HNRNPDL, TLNRD1, GRK5, HKDC1, SLC13A3, TPTE2, ANGPT4, CAPZA1, SGK1, GLCCI1, DCLRE1A, DARS1, DNAJC12, PRSS23, SLBP,
IVNS1ABP, CASP2, CHTF8, IFI27L1, CIP2A, SUV39H1, FNDC3B, LPCAT3, PHOSPHO1, OSBPL10, AMD1, SMC5, ARHGEF39, HMGN2, CD24, EAF1, CENPK, CRY2, PRELID3A, METTL24, N4BP2L1, UBE2K, SLC47A2, MAPK6, SERPINC1,
IFNLR1, NDE1, FSBP, FOXP2, CCNF, GPSM2, AASS, SACK1D, LGALS2, RORA, MXRA8, IP6K2, ORC4, TPM1, EHHADH, KLF13, CDC42EP3, CCT4, ELF3, ITGBL1, FKBP5, DUSP11, COX5A, STARD5, INSIG1,
MCCC1, MIF, ZNG1A, DHODH, CYB5R3, CACNA1D, GNG12, AFMID, SLC2A1, KCTD14, CENPQ, KLB, CDC25A, LIPC, GINS1, DIDO1, VPS13D, MAP3K7CL, ZC3HAV1, SULT1B1, SLC2A12, PXDC1, RNF19A, ASB13, TBPL1,
HGD, ADH1B, TMPO, TK1, CDKN2A, COX18, CEP55, BUB1, MTURN, IFT22, CCDC15, NUBPL, COL6A1, EPB41, RFC4, NIPSNAP2, PDCD4, L3HYPDH, PGM2, NRG2, PYCR2, TMEM64, RFC3, PIWIL1, ASB5,
GALNT7, ECPAS, DYNC1I1, GDA, CYP2U1, TMEM208, QSOX2, LOX, FABP7, EPHX2, NUDT1, ZNG1B, ESCO2, TCP11L2, SGTB, LATS1, NIPAL4, DPP8, WDFY2, POC1A, TMEM35B, TXNDC9, FN3K, GABARAPL1, DNAJC3,
RAB20, TP53BP1, SLC44A1, GPT2, CENPC, HYAL1, APOB, PLA2G15, CA5A, NTSR1, TMTC2, WASHC3, TMEM229B, PHF5A, TOX3, F11, BST1, RAD52, HIVEP1, UPP1, SHF, EIF2AK2, LSP1, ABCA8, AMDHD1,
MLEC, ITPR3, HMGN5, EREG, EPHX1, TBL1XR1, TENT5A, SMARCAL1, SLC38A2, HVCN1, CTSV, TTK, CEP192, FZD5, FAM135A, TENM2, MASP1, PRRG1, SUCO, TPMT, FAM149A, CKAP2, DIAPH3, COL6A2, BCL2L15,
ALDOC, NLN, KNL1, SLC25A25, TAF15, AKR1A1, NUMB, PACRG, NHP2, CPSF4, CDCA3, VAPA, TNK2, BMP10, AK3, KIF14, FBRSL1, RAD18, NDC1, MAPK8IP3, RALGPS2, NEDD4, TULP3, CKLF, PLA2G7,
TPX2, BECN1, RPA2, ADGRL4, TMEM258, ENPEP, JCAD, MVD, CHKA, PEMT, SDR42E1, NIT2, PXDN, IGF1R, RRM2, CPEB3, TLR3, CEMIP, DOCK9, MCM6, F2RL1, MPPED1, SLC16A2, NFYC, PTTG3P,
ELOVL2, SPATA20, ZDHHC2, KPNA2, NR0B2, SPATA13, FBLN1, ARG2, ARHGAP19, RAB8A, LMF1, UCK2, PDHA1, COL18A1, MT3, MTCL1, BAG3, MATN2, CEP78, MYL4, NSUN3, ZDHHC21, TRPM1, NUP37, FGD3,
KIF24, TMEM204, ATP1A1, POC5, BUB1B, MFSD2A, SECISBP2L, TFDP1, MCM4, MTUS1, TTLL5, BASP1, RMDN3, ASS1, SLC49A3, SLCO2A1, IKZF5, UBASH3B, CD99L2, ANP32B, FYN, ADIPOQ, XPO4, XBP1, SMAD1,
NEBL, ERO1B, SERPING1, CCT8, RERG, TMEM183BP, CKS1B, TUBA1C, ACSBG2, BLMH, SLC35H1, SMARCA5, DAB2IP, ZMYM2, CYP1A1, SLC25A12, IDNK, KRT20, KIAA0930, ZBTB20, NSDHL, PSMA3, PRNP, CRIM1, ATF4,
HEMK1, RPRD1A, CLUH, NRXN1, TBCE, KIF23, TYMS, PEX1, METTL22, BMP5, KXD1, TMEM37, NUFIP2, PIM3, ASPM, ADGRF5, PTN, PRELID1, SREBF2, RAD1, ASPH, FZD4, GSTA1, LY6E, ENTREP1,
WIPI1, MCPH1, CCNA2, ATP2B2, POLDIP2, ACOX2, LIFR, KIF4B, PSMG1, NUP43, IRF1, TRIB2, HSD3B2, GPLD1, CYP4B1, TNFAIP1, BSG, NCAPH, FECH, PEX6, EXOSC7, NSMCE3, CCNB2, UFSP2, UCHL1,
FDFT1, ICE2, PRKCD, PTPN11, AQP1, TBC1D5, PPP2R3A, SLC9A6, HSP90AB1, PLCXD1, NT5C3B, SEC61B, CFI, RPS14, FABP5P3, RAB39B, PTPN3, TWSG1, FABP1, MST1, FOXO4, SCD, CREG1, CENPH, EXTL2,
TSR1, TMEM38B, SLC2A5, CRTC1, PARP4, LRRC52, H2AZ1, TGIF1, TRIM24, ZNF326, BATF3, LAMB3, DUS1L, TAP2, IGFBP7, IGF2BP2, TINAG, GADD45A, CTBP1, WAPL, NEMP2, LGALS8, BRI3BP, CPB2, LAMP2,
S100Z, CPPED1, CD36, CREB3L3, ACLY, SMC2, SLC71A1, CEPT1, S100A10, CASP8, CBR1, ZCCHC2, GSTA5, INSR, G6PC2, VWF, COBLL1, ANKRD50, ALDH9A1, TSPAN33, MKI67, OGFOD3, ORC1, NBN, TMEM119,
RDH12, USP45, WBP1L, SESN1, ERRFI1, CXCL12, PGK1, SELENOI, COA7, UPRT, HPCAL1, BRF1, CREBL2, STON1-GTF2A1L, DUSP8, ANKRD9, SH3KBP1, ITGB3BP, ADAMTS5, TRMT10C, GGACT, FANCL, GLRX2, EHD3, DENND10P1,
DENND10, RAPGEF1, DERPC, NDUFC2-KCTD14, FGFR3, TNNC1, PTDSS2, LRRC40, NT5C2, DRAM1, RANBP1, PPP1R8, L2HGDH, SPI1, DGKZ, NUP107, VCF1, SLC7A2, ACADSB, ADAM28, VKORC1L1, OSMR, ENPP2, DCK, GRIP2,
CCDC57, CDKN3, REEP3, PID1, CAMK4, BORA, GBE1, LONRF2, PDE3B, ZBTB16, BARD1, ARHGEF1, VAMP7, EGFR, PITPNB, RAN, PPP1R1B, INIP, CENPO, TCIRG1, ATN1, CENPE, DCDC2, STMN1, ATP8A1,
SERPINF2, CENPI, YPEL2, CRYBG3, RFESD, CROT, PREX2, JPH1, MAGI2, WWP1, ZNG1C, INO80C, ACTR6, ATAD5, ENOX1, ACTN1, RBBP4, CISD3, ANKRD49, PROS1, PRR11, TAT, GPRC5A, FAM110B, SMARCA1,
YEATS2, MUSTN1, NIPSNAP3B, RASGRP3, COL1A1, DUT, ENY2, RANGAP1, RMI1, FCHSD2, CPN1, HEXIM1, GCNT7, TRIP12, DNM1, DNA2, NDUFC2, NABP1, F5, GALNT18, PANK1, ZZEF1, RRP1B, GGT5, ARHGEF18,
COL1A2, TBC1D9, RAPGEF4, ANTXR1, TMCC2, DNAJA1, ZCCHC7, TMCC1, MPPE1, TTC27, GJA1, CCT5, MRPS26, ABCG8, FADS6, KLHL25, RHOF, FUBP3, IL13RA1, NUP210, HAT1, CREB3L2, F8, ANTXRL, DYNC1I2,
FHL2, QPCT, TMEM14B, ETFBKMT, HACD2, PTCHD1, BRINP1, SH3TC1, CENPM, PTCH1, CHAC1, EME1, SPTBN5, AADACL2, LGALSL, ESRRG, CAPRIN2, ABCF2, RNF34, FAM86B2, GFRA3, TMEM123, PSMA2, GIMD1, NUF2,
PLPP1, NDUFA10, RUVBL1, NCAM1, TXLNA, SF3A3, CBY1, FAAP24, UBA6, MAP1LC3B, GDF2, GATA5, LCAT, PMP22, GLIPR2, PARP9, ADSL, FEN1, ALG8, IGFALS, IFT80, ST3GAL5, FMNL2, PHF3, ATP5PO,
KIFAP3, WDFY3, COL14A1, HAO2, POMP, ANKH, DHFR2, ATP6AP1, FKBP10, BRIX1, CCNB3, NEK2, CYP39A1, CRISPLD1, CHORDC1, PKHD1, TMEM86A, KDM8, MAOA, PTGER4, SLC30A5, ACTR2, NUB1, SCLT1, GULP1,
ELP6, CYP27A1, BAZ1A, ATAD2, IDH1, CABIN1, GPR39, BLM, MEF2A, TRIM59, OIP5, LBR, LNPK, GCLC, SLC25A17, SMARCD3, HDAC9, CCT7, SRI, LGI1, FKBP1B, SEC14L1, COL3A1, METAP1, TBC1D14,
CENPW, ENPP3, FGA, NUP54, PHLDA2, CFAP36, PSIP1, ERCC6L, SLC43A2, POC1B, NCAPD2, THYN1, DDC, RBM5, ZNF217, ADCY5, PDGFRL, TMEM116, TSEN2, HJURP, HMBOX1, HSP90B1, CIDEC, MCM2, KLF2,
CASP1, SGO1, SLC31A1, MRPS22, PPARD, AKIP1, RRM1, ANK2, GDPD5, MED13, SLC9B2, ECHS1, ANXA13, AKR1D1, SLC7A5, GLB1L2, NRSN1, FER1L6, MT4, HDAC4, NIPSNAP1, EGFL7, CDCA4, SPEG, MANBA,
KIF20A, ACBD7, MPC1, NCALD, ELOVL1, CCDC82, HSP90AA1, ALCAM, PAPSS2, CPAP, CHIA, SLC27A4, TICRR, HNRNPM, WDR12, HARBI1, NMI, DUSP4, HSPA4L, TBC1D8, ORAI2, DSCC1, FZD2, CCDC51, C1S,
WEE1, FRK, S100A9, LRRC39, FIGNL1, BAIAP2L1, ARHGEF9, SFXN5, SQOR, NUBP2, OSGIN1, TULP1, TLE1, COLEC10, MIS18BP1, RACGAP1, ECT2, JAZF1, CCNE2, SETBP1, HDX, DCPH1, CINP, SAR1B, GATD1,
MYBL2, FNIP1, KCTD6, BACE2, C6, PIGC, JPT1, PLK1, FNDC3A, SOX17, TOP1MT, RET, MEF2C, MST1L, RBM25, GAA, FAM53A, GM2A, LRP2BP, THSD7B, PTER, CDT1, MYBL1, ACSL5, JMJD6,
FASN, MXD4, RAB40A, PROZ, PPA1, KIZ, SMOX, CYP2R1, KCNK5, DNAJB6, SLC1A4, ACOT8, TFDP3, HASPIN, ADH1A, SLC27A1, PHPT1, STAB2, POLR2B, PDLIM1, TMEM14EP, LONRF1, DYNC2LI1, ARSB, DRD4,
HMGB2, ADAM10, PDK4, GLTP, DAB1, PDE5A, HYLS1, NAE1, ST6GAL1, MOCS1, PARP14, KLHL2, SLC38A4, RHOB, VEZT, GPAT4, SORBS1, TNIP2, SNU13, MRPL14, RCL1, CRMP1, PKP2, ITGB2, DBF4,
ACTG1, IGFBP1, SLC25A29, DMXL2, DEPDC1B, GAS2, TNFSF10, PMFBP1, LAMB1, USP1, OXCT1, RSU1, DEPDC1, METTL23, FXN, ZNG1F, SMARCAD1, SFR1, CDV3, PCMTD2, ATG12, AACS, CDC42SE2, TBC1D30, BNIP3,
TERF1, SLC47A1, CADPS2, AP3S2, LSM3, YWHAH, SLC2A9, PECAM1, ECI2, SMIM8, ANG, GADD45B, PLIN2, TERF2, LSM4, PSMC3IP, TRMT10A, PPP1R13B, SLC35E3, MGARP, C1R, RAD51, CES1, CLNS1A, SLC6A6,
SMYD2, BAK1, UGP2, UBALD1, ROR1, TET2, RPA3, OLA1, TMEM14C, TADA2A, ITM2C, NARF, PSPH, SHCBP1, GSTO1, ME1, B2M, DHFR, CYB5B, SLC40A1, MOG, C8A, CLYBL, XDH, NAPEPLD,
GRAMD1B, FANCC, AGXT2, JARID2, RNASET2, INCENP, NDUFS4, TCTN1, PLK4, BIRC5, NIPAL3, KAT7, HSD17B7, GNG10, PSMD14, CDC37L1, TFB1M, ENTPD6, FBP2, NOP14, E2F1, STKLD1, BACH1, CPQ, ODC1,
FANCG, STRAP, PCMTD1, HIC2, HIPK2, HMOX2, ARHGEF10, FZD6, ITM2B, RBM15, EDNRA, MPP1, PCYOX1, LIPI, AIFM2, AGAP3, CFAP210, KIAA1210, DNAAF6, SRSF5, LPIN2, NRDE2, KMT2E, NID1, NCAPD3,
TNFRSF21, GNPAT, SLC2A3, IL1R1, HMGCL, SOX18, CDC42BPA, DCBLD1, ADIPOR2, BHLHE40, ABCC6, CHAF1A, MSMO1, SIRT5, TIPE1, INPP5A, WDR75, MEMO1, BRD1, PECR, FREM1, KDSR, CHRFAM7A, RFX3, GMNN,
ALDH6A1, MEAK7, KDM4A, MAP2K2, AIDA, SERPINB10, NEIL3, NOS2, LECT2, GPAM, UBE3D, IL20RA, KNTC1, CENPF, RNASEH2B, PNRC1, MTFR2, KYNU, SIKE1, DHX29, OGDHL, RTTN, NR1H4, LIMA1, CDKN2B,
CCT6A, CCBE1, HSPD1, AKAP12, LRRC8B, SLCO2B1, IMPA2, PBK, GARNL3, KCNMA1, NMRK1, CPNE8, SLC37A4, KCNK4, CHRNA7, STAU2, TPRA1, FST, RUMY3, EPHA1, ANO1, HSPH1, MEF2D, ADHFE1, TSEN15,
REXO1, PSMB3, SEBOX, ETNPPL, ATP7B, SOX5, TSKU, ABHD5, ABCB11, APIP, TTC3, FBXO32, CREBRF, PCDH1, SGCD, DYNLT1, BDH1, RGN, B4GALT6, NPHP3, SLC16A1, HPS5, AFF1, SLC51A, MGME1,
HMMR, ZNG1E, BZW1, SPARC, ZBTB14, LYN, EPN2, DGUOK, STK17B, KRT19, HMGCR, MGST3, SLC39A8, NSMCE4A, MAP1LC3A, HMOX1, ATP6AP2, PPIC, TJP1, CLDN2, ABCC8, FBXO33, ETNK2, SMC4, SERPINF1,
ODF2, COPS3, GPCPD1, GAB2, SARDH, FSTL1, TIPIN, GALC, DNAJC5, SLC6A4, SLC25A1, EIF1AX, BORCS6, MAN1A1, CHAF1B, HELLS, DGKQ, CDK1, CYP1A2, IFI27, HSP90AB3P, HHIP, HSP90AA4P, TSPAN8, HAUS3,
YPEL1, NCKAP5, CDCA7, SLC51B, SNAPC5, ALDH1A1, TRAF7, PPP2R5D, PTGDS, MCM5, DLGAP5, HNRNPA0, STARD4, VSNL1, RBPMS, NUP50, UBE2QL1, PPAT, EAF2, PLA2G6, TBC1D15, VAV3, MTIF2, NAMPT, FBH1,
PANK3, ASCL1, SVIL, ALG14, FDPS, COL5A2, TCEANC, ROGDI, MRPS35, FITM2, NME4, SEMA6D, DCN, USP5, ATG13, RUMY1, PPARGC1A, ARL6, CTSL, FAM177A1, BRCA2, MBL2, CENPT, ARHGAP11A, VPS33B,
FADS1, WDR77, SELENOP, TUBB2B, CDH5, BPNT1, PER3, TUSC3, SOX8, RASGEF1A, UROC1, MYO1C, PIK3AP1, ZHX1, TMEM63A, COCH, SDCBP, SLCO1B1, P4HA1, LYZ, SERPINI1, MOGAT1, PDHB, ORC5, FRY,
STAB1, EXOG, CUEDC2, PNRC2, CTDSPL, GNB1L, CLMN, CEP85L, MRPL27, GATM, TM4SF4, PCNA, LMNB1, CES1P1, TNPO1, BIRC8, UHRF1, FA2H, RAD54L, HEBP1, ID2, NUP155, PLA2R1, IQSEC1, PHACTR2,
ZMYND11, NANS, C7, TMEM183A, DLC1, VDAC3, SLC22A5, POLG2, ZFAND4, PTH1R, F2, NUDT8, NEK3, CACHD1, INTS7, CRHBP, GSTA3, BCKDHB, LRP5, SLC22A4, ETFRF1, FBXL20, DEGS1, ACTR3B, CHID1,
PROM1, SH3BP5, GUCA2B, MOCS2, RPP25L, BCL2A1, ARSK, RAPGEF6, LAPTM4B, PRR15L, OLFM3, LUC7L3, CYFIP2, OPTN, RHOJ, TPPP, PPARG, ACMSD, TMEM14DP, SLC16A5, CDC20, GAS2L3, ZEB2, CAVIN1, FAM86B1,
NUDT16L1, RTKN2, ARL9, KLF12, PRC1, ANGPTL3, CENPN, BAG5, PSMG2, PTPRR, STON1, ST8SIA5, ERI2, DCAF12, EIF5B, IFI27L2, F9, DMBT1, KIAA0232, CSTF1, PTGES3L, TDO2, G0S2, AGA, POLA1,
PIDD1, DUSP14
